Compound: PD229940
Species: Homo sapiens
Database: Probes & Drugs

Targets (5):
- CYP2D6 (cytochrome P450 family 2 subfamily D member 6 (gene/pseudogene)): biochemical pActivity 4.55
- CYP1A2 (cytochrome P450 family 1 subfamily A member 2): biochemical pActivity 4.95
- CYP3A4 (cytochrome P450 family 3 subfamily A member 4): biochemical pActivity 5.1
- MAPT (microtubule associated protein tau): biochemical pActivity 4.75
- CYP2C19 (cytochrome P450 family 2 subfamily C member 19): biochemical pActivity 5.6
